GO term: regulation of Golgi organization
Species: Macaca mulatta
Database: Gene Ontology annotations
Description: Any process that modulates the frequency, rate or extent of Golgi organization.
Identifier: GO:1903358
Synonyms: regulation of Golgi organisation
Parent terms: is a regulation of organelle organization
Regulates: regulates Golgi organization
Child terms with annotated genes: regulation of Golgi inheritance (4)
Aspect: biological process
Evidence codes: IBA biological aspect of ancestor; IEA electronic annotation

Genes annotated directly (1):
- A0A1D5QZW7: involved in, IBA

Genes annotated directly: involved in, IEA (10):
- RBSN (rabenosyn, RAB effector)
- AKAP9 (A-kinase anchoring protein 9)
- STX5 (syntaxin 5)
- CAMSAP3 (calmodulin regulated spectrin associated protein family member 3)
- RAB33B (RAB33B, member RAS oncogene family)
- ARMH3 (armadillo like helical domain containing 3)
- CAMSAP2 (calmodulin regulated spectrin associated protein family member 2)
- STX18 (syntaxin 18)
- EHD3 (EH domain containing 3)
- USP6NL (USP6 N-terminal like)

Further genes annotated to more specific terms (4):
MAPK3, MAP2K1, MAP2K2, MAPK1
